# NCOR1 (nuclear receptor corepressor 1) (part 7 of 7)

Organism: Homo sapiens
Source: GTRD 20.06
Method: at least one ChIP-seq meta-cluster of the factor in the promoter, -1000 to +100 bp from the transcription start site

Bound genes, continued:
SMC6, SMCHD1, SMCO1, SMCO4, SMCR8, SMDT1, SMG1, SMG1P1, SMG1P3, SMG5, SMG6, SMG7, SMG7-AS1, SMG8, SMG9, SMIM12, SMIM13, SMIM14, SMIM14-DT, SMIM15, SMIM19, SMIM2-AS1, SMIM20, SMIM22, SMIM26,
SMIM29, SMIM29-AS1, SMIM30, SMIM31, SMIM35, SMIM36, SMIM43, SMIM5, SMIM7, SMLR1, SMNDC1, SMO, SMOX, SMPD1, SMPD2, SMPD3, SMPD4, SMPD4BP, SMPD4P1, SMPDL3B, SMS, SMTN, SMTNL2, SMU1, SMUG1,
SMURF1, SMURF2, SMYD2, SMYD3, SMYD3-AS1, SMYD4, SMYD5, SNAI1, SNAI2, SNAI3, SNAI3-AS1, SNAP23, SNAP25-AS1, SNAP29, SNAP47, SNAPC1, SNAPC2, SNAPC3, SNAPC4, SNAPC5, SNAPC5P1, SNAPIN, SNCA, SNCA-AS1, SNCAIP,
SNCAIP-AS2, SNCAIP-AS3, SNCB, SNCG, SND1, SNED1, SNF8, SNHG1, SNHG10, SNHG11, SNHG12, SNHG15, SNHG16, SNHG17, SNHG19, SNHG20, SNHG21, SNHG25, SNHG26, SNHG28, SNHG29, SNHG3, SNHG31, SNHG32, SNHG33,
SNHG4, SNHG5, SNHG7, SNHG8, SNIP1, SNORA13, SNORA14B, SNORA16A, SNORA17A, SNORA21, SNORA24, SNORA24B, SNORA26, SNORA37, SNORA44, SNORA48, SNORA49, SNORA50C, SNORA52, SNORA57, SNORA58B, SNORA6, SNORA63C, SNORA68, SNORA70,
SNORA70G, SNORA71E, SNORA73, SNORA73A, SNORA73B, SNORA75, SNORA78, SNORA7A, SNORA84, SNORC, SNORD101, SNORD104, SNORD105, SNORD113-1, SNORD114-28, SNORD115-28, SNORD115-29, SNORD116-6, SNORD118, SNORD12, SNORD124, SNORD12B, SNORD12C, SNORD13, SNORD14B,
SNORD15A, SNORD18B, SNORD18C, SNORD1C, SNORD2, SNORD20, SNORD24, SNORD25, SNORD26, SNORD27, SNORD32B, SNORD35B, SNORD36B, SNORD38B, SNORD3J, SNORD42B, SNORD43, SNORD45C, SNORD46, SNORD48, SNORD50B, SNORD54, SNORD55, SNORD58A, SNORD58B,
SNORD59A, SNORD60, SNORD65, SNORD67, SNORD73B, SNORD83A, SNORD84, SNORD88A, SNORD88B, SNORD88C, SNORD95, SNORD96A, SNPH, SNRK, SNRNP200, SNRNP25, SNRNP27, SNRNP35, SNRNP40, SNRNP48, SNRNP70, SNRPA, SNRPA1, SNRPA1-DT, SNRPB,
SNRPB2, SNRPC, SNRPD1, SNRPD2, SNRPD3, SNRPE, SNRPF, SNRPF-DT, SNRPG, SNTA1, SNTB1, SNTB2, SNTG1, SNTG2, SNU13, SNUPN, SNW1, SNX1, SNX10, SNX10-AS1, SNX11, SNX12, SNX13, SNX14, SNX15,
SNX16, SNX17, SNX19, SNX2, SNX21, SNX22, SNX24, SNX25, SNX27, SNX29, SNX29-AS2, SNX29P2, SNX3, SNX30, SNX30-DT, SNX31, SNX32, SNX33, SNX4, SNX5, SNX6, SNX7, SNX8, SNX9, SOAT1,
SOBP, SOCS1, SOCS2, SOCS2-AS1, SOCS3, SOCS3-DT, SOCS4, SOCS5, SOCS6, SOCS7, SOD1, SOD2, SOD3, SON, SORBS1, SORBS2, SORBS3, SORCS1, SORD2P, SORL1, SORL1-AS1, SORT1, SOS1, SOS2, SOWAHB,
SOWAHC, SOX12, SOX2-OT, SOX6, SOX9-AS1, SP1, SP100, SP110, SP140, SP140L, SP2, SP3, SP4, SP5, SP7, SP8, SP9, SPA17, SPACA5, SPACA6, SPACA9, SPAG1, SPAG16, SPAG4, SPAG5,
SPAG6, SPAG7, SPAG8, SPAG9, SPAM1, SPART, SPAST, SPATA1, SPATA13, SPATA17, SPATA2, SPATA20, SPATA24, SPATA2L, SPATA33, SPATA4, SPATA41, SPATA6, SPATA7, SPATC1, SPATC1L, SPATS2, SPATS2L, SPC24, SPC25,
SPCS1, SPCS2, SPCS3-AS1, SPDEF, SPDL1, SPDYC, SPECC1, SPECC1-DT, SPECC1L, SPECC1L-ADORA2A, SPEF1, SPEF2, SPEG, SPEN, SPEN-AS1, SPESP1, SPG11, SPG21, SPHK1, SPHK2, SPI1, SPICE1, SPIDR, SPIN1, SPIN2B,
SPIN4, SPINDOC, SPINK4, SPINK9, SPINT2, SPIRE1, SPIRE2, SPMAP2L, SPMIP2, SPMIP4, SPMIP5, SPMIP6, SPMIP8, SPN, SPNS1, SPNS2, SPO11, SPOCD1, SPOCK2, SPON2, SPOP, SPOPL, SPOUT1, SPP1, SPPL2A,
SPPL2B, SPPL2C, SPPL3, SPRED1, SPRED2, SPRED3, SPRING1, SPRR5, SPRTN, SPRY2, SPRY3, SPRY4, SPRYD3, SPRYD4, SPRYD7, SPSB1, SPSB3, SPSB4, SPTA1, SPTAN1, SPTB, SPTBN1, SPTBN2, SPTBN4, SPTLC1,
SPTLC2, SPTLC3, SPTSSA, SPTY2D1, SQLE, SQLE-DT, SQOR, SQSTM1, SRA1, SRBD1, SRC, SRCAP, SRCAP-AS1, SRCIN1, SRD5A1, SRD5A3, SRD5A3-AS1, SREBF1, SREBF2, SREK1, SREK1IP1, SRF, SRFBP1, SRGAP1, SRGAP2,
SRGAP3, SRGAP3-AS2, SRGN, SRI, SRM, SRP14, SRP14-DT, SRP19, SRP54, SRP68, SRP72, SRP72P2, SRP9, SRPK1, SRPK2, SRPRA, SRPRB, SRR, SRRD, SRRM1, SRRM2, SRRM2-AS1, SRRM3, SRRM5, SRRT,
SRSF1, SRSF10, SRSF11, SRSF2, SRSF3, SRSF4, SRSF5, SRSF6, SRSF7, SRSF8, SRSF9, SRXN1, SS18, SS18L1, SS18L2, SSB, SSBP1, SSBP2, SSBP3, SSBP4, SSC4D, SSC5D, SSH1, SSH2, SSH3,
SSMEM1, SSNA1, SSPOP, SSR1, SSR3, SSR4, SSR4P1, SSRP1, SSTR1, SSTR2, SSTR5, SSTR5-AS1, SSU72, SSU72-AS1, SSUH2, SSX2IP, ST13, ST14, ST18, ST20, ST20-MTHFS, ST3GAL1, ST3GAL2, ST3GAL3, ST3GAL4,
ST3GAL5, ST3GAL6, ST6GAL1, ST6GALNAC1, ST6GALNAC2, ST6GALNAC3, ST6GALNAC4, ST6GALNAC4P1, ST7-AS1, ST7-OT4, ST7L, ST8SIA1, ST8SIA4, ST8SIA6, STAB2, STAG1, STAG1-DT, STAG2, STAG3, STAG3L1, STAG3L3, STAG3L4, STAG3L5P, STAM, STAM-DT,
STAM2, STAMBPL1, STAP1, STAP2, STAR, STARD10, STARD3, STARD3NL, STARD4, STARD5, STARD6, STARD7, STARD8, STARD9, STAT1, STAT2, STAT3, STAT5A, STAT5B, STAT6, STATH, STAU1, STAU2, STBD1, STC2,
STEAP2, STEAP2-AS1, STEAP3, STEAP3-AS1, STEAP4, STIL, STIM1, STIM1-AS1, STIM2, STIM2-AS1, STIMATE, STING1, STIP1, STK10, STK11, STK11IP, STK17B, STK24, STK25, STK26, STK3, STK31, STK32A, STK32C, STK35,
STK36, STK38, STK38L, STK4, STK4-DT, STK40, STKLD1, STMN1, STMN3, STMP1, STN1, STOM, STOML1, STOML2, STON2, STOX2, STPG1, STPG2, STPG4, STRA6, STRADA, STRADB, STRAP, STRIP1, STRIP2,
STRN, STRN3, STRN4, STT3A, STT3A-AS1, STT3B, STUB1, STX10, STX11, STX12, STX16, STX16-NPEPL1, STX17, STX18, STX18-AS1, STX1A, STX1B, STX2, STX3, STX4, STX5, STX5-DT, STX6, STX7, STX8,
STXBP1, STXBP2, STXBP3, STXBP4, STXBP5, STXBP5-AS1, STXBP5L, STYK1, STYX, STYXL1, SUB1, SUCLA2, SUCLA2-AS1, SUCLA2P2, SUCLG1, SUCLG2, SUCLG2-DT, SUCNR1, SUCO, SUDS3, SUFU, SUGCT, SUGP1, SUGP2, SUGT1,
SUGT1-DT, SUGT1P1, SUGT1P3, SUGT1P4-STRA6LP, SUGT1P4-STRA6LP-CCDC180, SULF2, SULT1A1, SULT1A2, SULT1B1, SULT1C2, SULT1C4, SULT2B1, SULT6B1, SUMF2, SUMO1, SUMO2, SUMO2P19, SUMO4, SUN1, SUN2, SUOX, SUPT16H, SUPT20H, SUPT3H, SUPT4H1,
SUPT5H, SUPT6H, SUPT7L, SUPV3L1, SURF1, SURF2, SURF4, SURF6, SUSD1, SUSD3, SUSD4, SUSD5, SUSD6, SUV39H1, SUV39H2, SUZ12, SVBP, SVIL, SVIL-AS1, SVIP, SVOP, SWAP70, SWI5, SWSAP1, SWT1,
SYAP1, SYBU, SYCE2, SYCE3, SYCN, SYCP2, SYCP2L, SYDE2, SYF2, SYF2P2, SYK, SYMPK, SYN1, SYN3, SYNC, SYNCRIP, SYNE1, SYNE2, SYNE4, SYNGAP1, SYNGR1, SYNGR2, SYNGR3, SYNGR4, SYNJ1,
SYNJ2, SYNJ2BP, SYNJ2BP-COX16, SYNM, SYNPO, SYNPO2L, SYNRG, SYP, SYPL1, SYPL2, SYS1, SYS1-DBNDD2, SYT1, SYT11, SYT13, SYT17, SYT5, SYT7, SYT8, SYT9, SYT9-AS1, SYTL1, SYTL2, SYTL3, SYTL4,
SYTL5, SYVN1, SZRD1, SZT2, TAB1, TAB2, TAB3, TACC1, TACC2, TACC3, TACO1, TACR1, TACR1-AS1, TADA1, TADA2A, TADA2B, TADA3, TAF1, TAF10, TAF11, TAF12, TAF13, TAF15, TAF1A, TAF1A-AS1,
TAF1B, TAF1C, TAF1D, TAF2, TAF3, TAF4, TAF4B, TAF5, TAF5L, TAF6, TAF6L, TAF7, TAF8, TAF9, TAF9B, TAFA2, TAFAZZIN, TAGAP, TAGAP-AS1, TAGLN2, TAL1, TAL2, TALDO1, TAMM41, TANC1,
TANGO2, TANGO6, TANK, TAOK1, TAOK2, TAOK3, TAP1, TAP2, TAPBPL, TAPT1, TARBP1, TARBP2, TARDBP, TARID, TARS1, TARS2, TARS3, TAS1R1, TAS1R2, TAS1R3, TAS2R41, TAS2R5, TASL, TASOR, TASOR2,
TASP1, TAT-AS1, TATDN1, TATDN2, TATDN3, TAX1BP1, TAX1BP1-AS1, TAX1BP3, TBATA, TBC1D1, TBC1D10A, TBC1D10B, TBC1D10C, TBC1D12, TBC1D13, TBC1D14, TBC1D15, TBC1D16, TBC1D17, TBC1D19, TBC1D2, TBC1D20, TBC1D21, TBC1D22A, TBC1D22B,
TBC1D23, TBC1D24, TBC1D25, TBC1D2B, TBC1D30, TBC1D31, TBC1D32, TBC1D4, TBC1D5, TBC1D8, TBC1D8-AS1, TBC1D9, TBC1D9B, TBCA, TBCB, TBCC, TBCCD1, TBCD, TBCEL, TBCK, TBILA, TBK1, TBKBP1, TBL1X, TBL1XR1,
TBL2, TBL3, TBP, TBPL1, TBPL2, TBX1, TBX10, TBX15, TBX18, TBX20, TBX21, TBX3, TBX4, TBX6, TBXAS1, TBXT, TC2N, TCAF1, TCAIM, TCEA1, TCEA2, TCEA3, TCEANC, TCEANC2, TCERG1,
TCF12, TCF19, TCF24, TCF25, TCF3, TCF4, TCF7, TCF7L1, TCF7L2, TCFL5, TCHH, TCHP, TCIRG1, TCN2, TCOF1, TCP1, TCP11, TCP11L1, TCP11L2, TCP1P3, TCTA, TCTN1, TCTN2, TCTN3, TDG,
TDH, TDH-AS1, TDP1, TDP2, TDRD3, TDRD5, TDRD6, TDRD7, TDRD9, TDRG1, TDRP, TEAD1, TEAD2, TEAD3, TEAD4, TEC, TECPR1, TECPR2, TECR, TEDC1, TEDC2, TEDC2-AS1, TEF, TEFM, TEKT3,
TELO2, Telomerase-vert, TEN1, TEN1-CDK3, TENM3, TENT2, TENT4A, TENT4B, TENT5A, TENT5C, TENT5C-DT, TEP1, TEPSIN, TERC, TERF1, TERF2, TERT, TES, TESC, TESK2, TESMIN, TESPA1, TET1, TET2, TET3,
TEX10, TEX12, TEX14, TEX19, TEX2, TEX22, TEX261, TEX264, TEX30, TEX35, TEX38, TEX52, TEX9, TF, TFAM, TFAP2A, TFAP2E-AS1, TFAP4, TFB1M, TFB2M, TFCP2, TFDP1, TFDP2, TFE3, TFEB,
TFEC, TFF1, TFF3, TFG, TFIP11, TFIP11-DT, TFPI, TFPT, TFR2, TFRC, TG, TGDS, TGFA, TGFB1, TGFB2, TGFB2-OT1, TGFB3, TGFBI, TGFBR2, TGFBR3, TGIF1, TGIF2, TGIF2-RAB5IF, TGILR, TGM2,
TGM3, TGM4, TGM5, TGOLN2, TGS1, TH, TH2LCRR, THADA, THAP1, THAP10, THAP11, THAP12, THAP2, THAP3, THAP4, THAP5, THAP6, THAP7, THAP7-AS1, THAP8, THAP9, THAP9-AS1, THBD, THBS1, THBS3,
THBS3-AS1, THBS4, THEM4, THEMIS2, THG1L, THNSL1, THNSL2, THOC1, THOC2, THOC3, THOC5, THOC6, THOC7, THOP1, THRA, THRAP3, THRB, THSD4, THSD7A, THUMPD1, THUMPD2, THUMPD3, THUMPD3-AS1, THYN1, TIA1,
TIAL1, TIALD, TIAM2, TICAM1, TICAM2, TICRR, TIFA, TIGAR, TIGD1, TIGD2, TIGD3, TIGD4, TIGD5, TIGD6, TIGD7, TIGIT, TIMCC, TIMELESS, TIMM10, TIMM10B, TIMM13, TIMM17A, TIMM17B, TIMM21, TIMM22,
TIMM23, TIMM23B, TIMM23B-AGAP6, TIMM29, TIMM44, TIMM50, TIMM8A, TIMM8B, TIMM9, TIMMDC1, TIMP1, TINAG, TINAGL1, TINF2, TIPARP, TIPE1, TIPIN, TIPRL, TIRAP, TJAP1, TJP1, TJP2, TJP3, TK1, TK2,
TKFC, TKT, TKTL1, TLCD1, TLCD2, TLCD3A, TLCD3B, TLCD4, TLCD4-RWDD3, TLDC2, TLE1, TLE2, TLE3, TLE4, TLE5, TLE6, TLK1, TLK2, TLL2, TLN1, TLN2, TLNRD1, TLR1, TLR5, TLR9,
TLX1, TLX1NB, TM2D1, TM2D2, TM2D3, TM4SF1, TM4SF19, TM4SF19-AS1, TM4SF4, TM4SF5, TM6SF1, TM7SF2, TM7SF3, TM9SF1, TM9SF2, TM9SF3, TM9SF4, TMA16, TMA7, TMA7B, TMBIM1, TMBIM4, TMBIM6, TMC1, TMC2,
TMC4, TMC5, TMC5-AS1, TMC6, TMC7, TMC8, TMCC1, TMCC1-DT, TMCC2, TMCC3, TMCO1, TMCO4, TMCO6, TMED1, TMED10, TMED2, TMED3, TMED4, TMED5, TMED7, TMED7-TICAM2, TMED8, TMED9, TMEFF2, TMEM101,
TMEM102, TMEM105, TMEM106B, TMEM106C, TMEM107, TMEM108, TMEM109-DT, TMEM115, TMEM116, TMEM117, TMEM120A, TMEM120B, TMEM121, TMEM121B, TMEM123, TMEM123-DT, TMEM125, TMEM126A, TMEM126B, TMEM127, TMEM128, TMEM129, TMEM131, TMEM132A, TMEM134,
TMEM135, TMEM138, TMEM139, TMEM140, TMEM141, TMEM143, TMEM144, TMEM147, TMEM147-AS1, TMEM14A, TMEM14B, TMEM14B-DT, TMEM14C, TMEM150A, TMEM150B, TMEM154, TMEM156, TMEM160, TMEM161B, TMEM161B-DT, TMEM164, TMEM165, TMEM167A, TMEM167B, TMEM167B-DT,
TMEM168, TMEM169, TMEM17, TMEM170A, TMEM170B, TMEM171, TMEM175, TMEM177, TMEM178A, TMEM179, TMEM179B, TMEM18, TMEM18-DT, TMEM182, TMEM183A, TMEM183AP4, TMEM184A, TMEM184B, TMEM185A, TMEM185B, TMEM186, TMEM187, TMEM190, TMEM191A, TMEM192,
TMEM198, TMEM198B, TMEM200A, TMEM201, TMEM204, TMEM205, TMEM208, TMEM209, TMEM210, TMEM214, TMEM216, TMEM217, TMEM218, TMEM219, TMEM220, TMEM220-AS1, TMEM221, TMEM222, TMEM223, TMEM229B, TMEM230, TMEM231, TMEM232, TMEM234, TMEM235,
TMEM237, TMEM238, TMEM238L, TMEM242, TMEM243, TMEM245, TMEM248, TMEM25, TMEM250, TMEM254, TMEM255A, TMEM256, TMEM258, TMEM259, TMEM260, TMEM263, TMEM263-DT, TMEM266, TMEM267, TMEM268, TMEM272, TMEM273, TMEM30A-DT, TMEM33, TMEM35B,
TMEM37, TMEM38A, TMEM38B, TMEM39A, TMEM39B, TMEM41A, TMEM41B, TMEM42, TMEM43, TMEM44, TMEM45A, TMEM47, TMEM50A, TMEM50B, TMEM51, TMEM51-AS1, TMEM52, TMEM53, TMEM54, TMEM59, TMEM60, TMEM62, TMEM63A, TMEM63B, TMEM63C,
TMEM64, TMEM65, TMEM68, TMEM69, TMEM70, TMEM71, TMEM72, TMEM72-AS1, TMEM78, TMEM79, TMEM80, TMEM82, TMEM86A, TMEM87A, TMEM87B, TMEM8B, TMEM9, TMEM91, TMEM94, TMEM97, TMEM98, TMEM9B, TMF1, TMIGD1, TMIGD3,
TMLHE, TMOD2, TMOD3, TMOD4, TMPO, TMPO-AS1, TMPOP2, TMPPE, TMPRSS11F, TMPRSS12, TMPRSS13, TMPRSS3, TMPRSS4, TMPRSS9, TMSB4X, TMSB4XP4, TMT1A, TMT1B, TMTC1, TMTC2, TMTC3, TMTC4, TMUB1, TMUB2, TMX1,
TMX2, TMX2-CTNND1, TMX3, TMX4, TNC, TNFAIP1, TNFAIP2, TNFAIP3, TNFAIP8, TNFRSF10A, TNFRSF10A-DT, TNFRSF10B, TNFRSF10B-AS1, TNFRSF10C, TNFRSF10D, TNFRSF11A, TNFRSF11B, TNFRSF14, TNFRSF17, TNFRSF19, TNFRSF1A, TNFRSF21, TNFRSF25, TNFRSF6B, TNFRSF9,
TNFSF12, TNFSF12-TNFSF13, TNFSF13, TNFSF14, TNFSF15, TNFSF4, TNFSF8, TNFSF9, TNIK, TNIP1, TNIP2, TNIP3, TNK2, TNKS, TNKS2, TNKS2-DT, TNNC2, TNNI2, TNNI3K, TNNT1, TNNT2, TNPO1, TNPO2, TNPO3, TNRC18,
TNRC6A, TNRC6B, TNRC6C, TNRC6C-AS1, TNS1, TNS2, TNS2-AS1, TNS3, TNS4, TNXB, TOB1, TOB1-AS1, TOB2, TOE1, TOGARAM1, TOLLIP, TOLLIP-DT, TOM1, TOM1L1, TOM1L2, TOMM20, TOMM20L, TOMM22, TOMM34, TOMM40,
TOMM40L, TOMM5, TOMM6, TOMM7, TOP1, TOP1MT, TOP2A, TOP2B, TOP3A, TOP3B, TOP6BL, TOPBP1, TOPORS, TOR1A, TOR1AIP1, TOR1AIP2, TOR1B, TOR3A, TOR4A, TOX2, TOX4, TP53, TP53BP1, TP53BP2, TP53I11,
TP53I13, TP53I3, TP53INP1, TP53INP2, TP53RK, TP53TG1, TP53TG5, TPCN1, TPCN2, TPD52, TPD52L1, TPD52L2, TPGS1, TPGS2, TPH1, TPH2, TPI1, TPI1P2, TPK1, TPM1, TPM2, TPM3, TPM3P9, TPM4, TPMT,
TPP1, TPP2, TPR, TPRA1, TPRG1, TPRG1-AS2, TPRG1L, TPRKB, TPRKBP2, TPRN, TPSG1, TPST1, TPST2, TPT1, TPTE2-AS1, TPTEP1, TPX2, TRA2A, TRA2B, TRABD, TRABD2B, TRAC, TRADD, TRAF1, TRAF2,
TRAF3, TRAF3IP2, TRAF3IP2-AS1, TRAF3IP3, TRAF4, TRAF5, TRAF6, TRAF7, TRAIP, TRAJ11, TRAJ23, TRAJ41, TRAJ42, TRAJ7, TRAK1, TRAK2, TRAM1, TRAM1L1, TRAM2, TRAM2-AS1, TRAP1, TRAPPC1, TRAPPC10, TRAPPC11, TRAPPC12,
TRAPPC13, TRAPPC14, TRAPPC2, TRAPPC2B, TRAPPC2L, TRAPPC3, TRAPPC4, TRAPPC5, TRAPPC6A, TRAPPC6B, TRAPPC8, TRAPPC9, TRAV14DV4, TRAV34, TRAV5, TRAV9-1, TRBV10-2, TRBV27, TRBV5-5, TRBV6-4, TRBV6-6, TRBV7-2, TRBV7-3, TRBV7-4, TRBV8-1,
TRCG1P, TRCR1, TRD-AS1, TRDMT1, TREM1, TREML1, TREML2, TREML4, TRERF1, TREX1, TREX2, TRG-AS1, TRGJP2, TRGV1, TRGV7, TRHDE, TRIAP1, TRIB1, TRIB2, TRIB3, TRIDDENT, TRIM10, TRIM11, TRIM11-AS1, TRIM13,
TRIM14, TRIM15, TRIM17, TRIM22, TRIM23, TRIM24, TRIM25, TRIM26, TRIM27, TRIM28, TRIM29, TRIM3, TRIM32, TRIM33, TRIM35, TRIM36, TRIM37, TRIM38, TRIM39, TRIM4, TRIM40, TRIM41, TRIM44, TRIM45, TRIM46,
TRIM47, TRIM5, TRIM52, TRIM56, TRIM58, TRIM59, TRIM59-IFT80, TRIM6, TRIM6-TRIM34, TRIM62, TRIM67, TRIM68, TRIM69, TRIM7, TRIM8, TRIM80P, TRIM9, TRIO, TRIP10, TRIP11, TRIP12, TRIP13, TRIP4, TRIP6, TRIQK,
TRIR, TRIT1, TRMO, TRMT1, TRMT10A, TRMT10B, TRMT10C, TRMT11, TRMT112, TRMT13, TRMT1L, TRMT2A, TRMT2B, TRMT44, TRMT5, TRMT6, TRMT61A, TRMT61B, TRMU, TRNAU1AP, TRNP1, TRO, TROAP, TRPA1, TRPC1,
TRPC4AP, TRPM1, TRPM2, TRPM3, TRPM4, TRPM7, TRPS1, TRPT1, TRPV1, TRPV2, TRPV6, TRUB1, TRUB2, TSACC, TSC1, TSC2, TSC22D1, TSC22D1-AS1, TSC22D2, TSC22D3, TSC22D4, TSEN15, TSEN2, TSEN34, TSEN54,
TSFM, TSG101, TSGA10, TSGA13, TSHZ1, TSHZ2, TSKU, TSKU-AS1, TSLIG1, TSLIG2, TSLIG3B, TSLIG3C, TSLP, TSN, TSNARE1, TSNAX, TSNAX-DISC1, TSNAX-DT, TSNAXIP1, TSPAN1, TSPAN10, TSPAN12, TSPAN13, TSPAN14, TSPAN15,
TSPAN16, TSPAN17, TSPAN18, TSPAN19, TSPAN2, TSPAN3, TSPAN31, TSPAN32, TSPAN4, TSPAN5, TSPAN7, TSPAN8, TSPEAR-AS1, TSPO, TSPO2, TSPOAP1, TSPOAP1-AS1, TSPYL1, TSPYL2, TSR1, TSR2, TSR3, TSSC2, TSSC4, TSSK2,
TSSK3, TSSK6, TSTD2, TSTD3, TTBK1, TTBK2, TTC1, TTC12, TTC12-DT, TTC13, TTC14, TTC14-DT, TTC16, TTC17, TTC19, TTC21B, TTC23, TTC23L, TTC23L-AS1, TTC24, TTC27, TTC28, TTC28-AS1, TTC29, TTC3,
TTC31, TTC32, TTC33, TTC36-AS1, TTC38, TTC39A, TTC39A-AS1, TTC39C, TTC39C-AS1, TTC4, TTC41P, TTC5, TTC6, TTC7A, TTC7B, TTC9, TTC9-DT, TTC9C, TTF1, TTF2, TTI1, TTI2, TTK, TTL, TTLL1,
TTLL1-AS1, TTLL11-IT1, TTLL12, TTLL13, TTLL3, TTLL4, TTLL5, TTLL6, TTLL7, TTLL9, TTPAL, TTYH3, TUBA1A, TUBA1B, TUBA1C, TUBA3FP, TUBA3GP, TUBA4A, TUBA4B, TUBAL3, TUBAP15, TUBB, TUBB1, TUBB2A, TUBB2B,
TUBB4B, TUBB6, TUBD1, TUBE1, TUBG1, TUBG2, TUBGCP2, TUBGCP3, TUBGCP4, TUBGCP6, TUFM, TUFT1, TULP2, TULP3, TULP4, TUSC1, TUSC2, TUT1, TUT4, TUT7, TVP23A, TWF1, TWF2, TWF2-DT, TWNK,
TXK, TXLNA, TXLNB, TXLNG, TXN, TXN2, TXNDC11, TXNDC12, TXNDC15, TXNDC17, TXNDC2, TXNDC5, TXNDC9, TXNIP, TXNL1, TXNL4A, TXNL4B, TXNRD1, TXNRD2, TXNRD3, TYK2, TYMP, TYMS, TYRO3, TYSND1,
TYW1, TYW1B, TYW2, TYW3, TYW5, TZMP1, U2AF1L4, U2AF2, U2SURP, U2SURP-AS1, U47924.1, U47924.2, U62317.1, U62631.1, U73169.1, U91324.1, U91328.2, U91328.3, UACA, UAP1, UAP1L1, UBA1, UBA2, UBA5, UBA52,
UBA6, UBA6-DT, UBA7, UBAC1, UBAC2, UBAC2-AS1, UBALD1, UBALD2, UBAP1, UBAP2, UBAP2L, UBASH3A, UBASH3B, UBB, UBC, UBE2A, UBE2B, UBE2C, UBE2D1, UBE2D2, UBE2D3, UBE2D4, UBE2E1, UBE2E3, UBE2F,
UBE2F-SCLY, UBE2G1, UBE2G2, UBE2H, UBE2I, UBE2I-AS1, UBE2J1, UBE2J2, UBE2K, UBE2L3, UBE2L6, UBE2M, UBE2N, UBE2O, UBE2Q1, UBE2Q2, UBE2Q2P1, UBE2Q2P13, UBE2Q2P6, UBE2Q2P7, UBE2R2, UBE2S, UBE2T, UBE2V1, UBE2V1P4,
UBE2V2, UBE2W, UBE2Z, UBE3A, UBE3B, UBE3C, UBE3D, UBE4A, UBE4B, UBFD1, UBIAD1, UBL4A, UBL5, UBL7, UBL7-DT, UBLCP1, UBN1, UBN2, UBOX5, UBP1, UBQLN1, UBQLN1-AS1, UBQLN2, UBQLN4, UBR1,
UBR2, UBR3, UBR4, UBR5, UBR7, UBTD1, UBTD2, UBTF, UBXN1, UBXN10, UBXN10-AS1, UBXN11, UBXN2A, UBXN4, UBXN6, UBXN7, UBXN8, UCA1, UCHL1, UCHL1-DT, UCHL3, UCHL5, UCK1, UCK2, UCKL1,
UCP2, UCP3, UEVLD, UFC1, UFD1, UFD1-AS1, UFL1, UFSP1, UFSP2, UGCG, UGDH, UGDH-AS1, UGGT1, UGGT2, UGP2, UGT1A1, UGT1A6, UGT2B10, UGT2B15, UGT2B4, UHMK1, UHRF1, UHRF2, UIMC1, ULBP1,
ULBP2, ULBP3, ULK1, ULK3, ULK4, UMAD1, UMLILO, UMODL1, UMPS, UNC119, UNC119B, UNC13B, UNC13D, UNC45A, UNC50, UNC5B, UNC5C, UNC5CL, UNC79, UNC80, UNC93B1, UNG, UNK, UNKL, UNKL-AS1,
UPF1, UPF2, UPF3A, UPF3B, UPK1B, UPP1, UPP2, UPRT, UQCC1, UQCC2, UQCC3, UQCC4, UQCC5, UQCC6, UQCR10, UQCR11, UQCRB, UQCRB-AS1, UQCRBP2, UQCRC1, UQCRC2, UQCRFS1-DT, UQCRH, UQCRQ, URB1,
URB2, URGCP, URGCP-MRPS24, URI1, URM1, UROD, UROS, USB1, USE1, USF1, USF2, USF3, USH1C, USHBP1, USO1, USP1, USP10, USP11, USP12, USP13, USP14, USP15, USP16, USP19, USP2,
USP2-AS1, USP20, USP21, USP22, USP24, USP25, USP28, USP29, USP3, USP3-AS1, USP30, USP31, USP32, USP32P1, USP33, USP34, USP34-DT, USP35, USP36, USP37, USP38, USP38-DT, USP39, USP4, USP40,
USP41P, USP42, USP43, USP44, USP45, USP46, USP46-DT, USP47, USP48, USP49, USP5, USP50, USP51, USP53, USP54, USP6NL, USP6NL-AS1, USP7, USP7-AS1, USP8, USP9X, USPL1, UST, UTP11, UTP14A,
UTP15, UTP18, UTP20, UTP23, UTP25, UTP3, UTP4, UTP6, UTRN, UTS2, UTS2B, UVRAG, UVSSA, UXS1, VAC14, VAMP1, VAMP2, VAMP3, VAMP4, VAMP5, VAMP7, VAMP8, VANGL1, VAPA, VAPB,
VARS1, VARS2, VASH1, VASH2, VASP, VAT1, VAV1, VAV2, VAV3, VAV3-AS1, VCAN, VCF1, VCF2, VCL, VCP, VCPIP1, VCPKMT, VDAC1, VDAC1P13, VDAC2, VDAC3, VDR, VEGFA, VEPH1, VEZF1,
VEZT, VGF, VGLL2, VGLL3, VGLL4, VHL, VIL1, VILL, VIM, VIM-AS1, VIPAS39, VIPR1, VIPR2, VIRMA, VIRMA-DT, VLDLR-AS1, VMA12, VMA21, VMA22, VMAC, VMO1, VMP1, VN1R40P, VNN2, VNN3P,
VOPP1, VPS11, VPS13A, VPS13A-AS1, VPS13B, VPS13B-DT, VPS13C, VPS13D, VPS16, VPS18, VPS25, VPS26A, VPS26B, VPS26C, VPS28, VPS29, VPS33A, VPS33B, VPS33B-DT, VPS35, VPS35L, VPS36, VPS37A, VPS37B, VPS37C,
VPS37D, VPS39, VPS45, VPS4A, VPS4B, VPS50, VPS51, VPS52, VPS53, VPS54, VPS72, VPS8, VPS9D1, VPS9D1-AS1, VRK1, VRK2, VRK3, VRTN, VSIG10, VSIG10L, VSIR, VSNL1, VSTM5, VTA1, VTI1A,
VTI1B, VTRNA1-1, VTRNA1-2, VWA1, VWA3B, VWA5A, VWA7, VWA8, VWA8-AS1, VWCE, VWDE, VXN, WAC, WAPL, WAPL-DT, WARS1, WARS2, WARS2-AS1, WAS, WASF1, WASF2, WASH3P, WASHC2A, WASHC2C, WASHC2FP,
WASHC3, WASHC4, WASHC5, WASL, WASL-DT, WBP1, WBP11, WBP2, WBP4, WDCP, WDFY1, WDFY2, WDFY3, WDFY3-AS2, WDFY4, WDHD1, WDPCP, WDR1, WDR11, WDR11-DT, WDR12, WDR13, WDR17, WDR18, WDR19,
WDR20, WDR24, WDR25, WDR26, WDR27, WDR3, WDR31, WDR33, WDR35, WDR35-DT, WDR36, WDR37, WDR4, WDR41, WDR43, WDR44, WDR45, WDR45B, WDR46, WDR47, WDR48, WDR5, WDR53, WDR54, WDR55,
WDR59, WDR5B, WDR5B-DT, WDR6, WDR62, WDR7, WDR70, WDR73, WDR74, WDR75, WDR76, WDR77, WDR81, WDR82, WDR83, WDR83OS, WDR86, WDR87, WDR89, WDR90, WDR91, WDR93, WDSUB1, WDTC1, WEE1,
WEE2-AS1, WFDC1, WFDC2, WFDC21P, WFDC3, WFDC8, WFIKKN1, WHAMM, WHR1, WHRN, WHSC1L2P, WIPF2, WIPF3, WIPI1, WIPI2, WIZ, WLS, WNK1, WNK2, WNK3, WNK4, WNT10A, WNT10B, WNT11, WNT2,
WNT2B, WNT5A, WRAP53, WRAP73, WRN, WRNIP1, WSB1, WSB2, WSCD1, WSCD2, WT1, WT1-AS, WTAP, WWC1, WWC2, WWC2-AS1, WWC2-AS2, WWOX, WWP1, WWP2, WWTR1, WWTR1-AS1, XAB2, XAF1, XBP1,
XIAP, XIST, XKR4-AS1, XKR5, XKR6, XKR8, XKR9, XKRX, XNDC1N, XPA, XPC, XPNPEP1, XPNPEP3, XPO1, XPO4, XPO5, XPO6, XPO7, XPOT, XRCC1, XRCC2, XRCC3, XRCC4, XRCC5, XRCC6,
XRN1, XRN2, XRRA1, XTBD1, XXYLT1, XYLB, XYLT1, XYLT2, YAE1, YAE1-DT, YAF2, YAP1, YAP1-DT, YARS1, YARS2, YBEY, YBX1, YBX1P9, YBX2, YBX3, YDJC, YEATS4, YES1, YIF1A, YIF1B,
YIPF2, YIPF3, YIPF4, YIPF5, YIPF6, YIPF7, YJU2, YJU2B, YKT6, YLPM1, YME1L1, YOD1, YPEL2, YPEL3, YPEL3-DT, YPEL4, YPEL5, YRDC, YTHDC1, YTHDC2, YTHDF1, YTHDF2, YTHDF3, YWHAB, YWHAE,
YWHAEP7, YWHAG, YWHAH, YWHAH-AS1, YWHAQ, YWHAQP5, YWHAZ, YY1, YY1AP1, Y_RNA, Z82244.2, Z93241.1, Z93930.2, Z93930.3, Z94721.1, Z95114.4, Z97192.1, Z97653.1, Z98752.1, Z98752.4, Z99572.1, Z99774.1, Z99943.1, ZACN, ZAR1L,
ZBBX, ZBED1, ZBED11, ZBED2, ZBED3, ZBED3-AS1, ZBED4, ZBED5, ZBED5-AS1, ZBED6, ZBED8, ZBED8L, ZBP1, ZBTB1, ZBTB10, ZBTB11, ZBTB11-AS1, ZBTB12, ZBTB14, ZBTB17, ZBTB18, ZBTB20, ZBTB20-AS4, ZBTB21, ZBTB22,
ZBTB24, ZBTB24-DT, ZBTB25, ZBTB26, ZBTB34, ZBTB35, ZBTB37, ZBTB38, ZBTB4, ZBTB40, ZBTB41, ZBTB43, ZBTB44, ZBTB44-DT, ZBTB45, ZBTB46, ZBTB47, ZBTB48, ZBTB49, ZBTB5, ZBTB6, ZBTB7A, ZBTB7B, ZBTB7C, ZBTB8A,
ZBTB9, ZC2HC1A, ZC2HC1C, ZC3H10, ZC3H11A, ZC3H11D, ZC3H12A, ZC3H12C, ZC3H12D, ZC3H13, ZC3H14, ZC3H15, ZC3H18, ZC3H3, ZC3H4, ZC3H6, ZC3H7A, ZC3H7B, ZC3H8, ZC3HAV1, ZC3HAV1L, ZC3HC1, ZC4H2, ZCCHC10, ZCCHC14,
ZCCHC17, ZCCHC2, ZCCHC24, ZCCHC4, ZCCHC7, ZCCHC8, ZCCHC9, ZCRB1, ZCWPW1, ZCWPW2, ZDBF2, ZDHHC1, ZDHHC12, ZDHHC14, ZDHHC15, ZDHHC16, ZDHHC17, ZDHHC18, ZDHHC1P1, ZDHHC2, ZDHHC20P1, ZDHHC21, ZDHHC24, ZDHHC3, ZDHHC4,
ZDHHC5, ZDHHC6, ZDHHC7, ZDHHC8, ZDHHC8BP, ZDHHC9, ZEB1, ZEB2, ZEB2-AS1, ZER1, ZFAND1, ZFAND2A, ZFAND2A-DT, ZFAND2B, ZFAND3, ZFAND3-DT, ZFAND4, ZFAND5, ZFAND6, ZFAS1, ZFAT, ZFC3H1, ZFHX2, ZFHX3, ZFHX3-AS1,
ZFHX4-AS1, ZFP1, ZFP14, ZFP2, ZFP28, ZFP28-DT, ZFP30, ZFP36, ZFP36L1, ZFP36L2, ZFP37, ZFP41, ZFP62, ZFP64, ZFP69, ZFP69B, ZFP90, ZFP91, ZFPL1, ZFPM1, ZFPM1-AS1, ZFPM2, ZFR, ZFTA, ZFTRAF1,
ZFX, ZFX-AS1, ZFYVE1, ZFYVE16, ZFYVE19, ZFYVE21, ZFYVE26, ZFYVE27, ZFYVE28, ZFYVE9, ZG16B, ZGLP1, ZGPAT, ZGRF1, ZHX1, ZHX1-C8orf76, ZHX3, ZIC2, ZIC5, ZIM2, ZIM2-AS1, ZKSCAN1, ZKSCAN2, ZKSCAN2-DT, ZKSCAN3,
ZKSCAN4, ZKSCAN5, ZKSCAN8, ZMAT1, ZMAT2, ZMAT3, ZMAT5, ZMIZ1, ZMIZ1-AS1, ZMIZ2, ZMPSTE24, ZMYM1, ZMYM2, ZMYM3, ZMYM4, ZMYM5, ZMYM6, ZMYND11, ZMYND12, ZMYND15, ZMYND19, ZMYND8, ZNF10, ZNF100, ZNF101,
ZNF106, ZNF112, ZNF114, ZNF12, ZNF121, ZNF133, ZNF134, ZNF14, ZNF140, ZNF141, ZNF142, ZNF143, ZNF143-AS1, ZNF146, ZNF148, ZNF155, ZNF16, ZNF160, ZNF165, ZNF169, ZNF17, ZNF174, ZNF175, ZNF18, ZNF180,
ZNF181, ZNF182, ZNF184, ZNF185, ZNF189, ZNF19, ZNF2, ZNF20, ZNF200, ZNF202, ZNF205, ZNF207, ZNF211, ZNF212, ZNF213, ZNF213-AS1, ZNF214, ZNF215, ZNF217, ZNF219, ZNF22-AS1, ZNF221, ZNF222, ZNF224, ZNF225,
ZNF225-AS1, ZNF226, ZNF227, ZNF23, ZNF232, ZNF232-AS1, ZNF233, ZNF234, ZNF236, ZNF236-DT, ZNF239, ZNF24, ZNF248, ZNF25, ZNF25-DT, ZNF250, ZNF252P, ZNF252P-AS1, ZNF253, ZNF254, ZNF256, ZNF26, ZNF260, ZNF263, ZNF264,
ZNF266, ZNF267, ZNF268, ZNF271P, ZNF274, ZNF276, ZNF276-AS1, ZNF277, ZNF280A, ZNF280B, ZNF280C, ZNF280D, ZNF281, ZNF282, ZNF283, ZNF284, ZNF285, ZNF286A, ZNF286B, ZNF287, ZNF292, ZNF296, ZNF3, ZNF30, ZNF300,
ZNF302, ZNF311, ZNF316, ZNF317, ZNF318, ZNF319, ZNF32, ZNF320, ZNF322, ZNF324, ZNF324B, ZNF326, ZNF329, ZNF331, ZNF335, ZNF337, ZNF337-AS1, ZNF33A, ZNF33B, ZNF34, ZNF341, ZNF341-AS1, ZNF343, ZNF345, ZNF346,
ZNF347, ZNF35, ZNF350, ZNF354A, ZNF354B, ZNF365, ZNF367, ZNF37A, ZNF37BP, ZNF383, ZNF384, ZNF385A, ZNF391, ZNF394, ZNF395, ZNF396, ZNF397, ZNF398, ZNF407, ZNF407-AS1, ZNF408, ZNF41, ZNF410, ZNF414, ZNF416,
ZNF418, ZNF420, ZNF425, ZNF428, ZNF429, ZNF430, ZNF431, ZNF436, ZNF436-AS1, ZNF438, ZNF44, ZNF440, ZNF441, ZNF442, ZNF443, ZNF444, ZNF445, ZNF446, ZNF449, ZNF45, ZNF451, ZNF460, ZNF460-AS1, ZNF461, ZNF462,
ZNF467, ZNF468, ZNF469, ZNF470, ZNF470-DT, ZNF473, ZNF48, ZNF480, ZNF483, ZNF484, ZNF487, ZNF488, ZNF490, ZNF491, ZNF496, ZNF497, ZNF500, ZNF501, ZNF503, ZNF503-AS2, ZNF507, ZNF510, ZNF511, ZNF511-PRAP1, ZNF512,
ZNF513, ZNF514, ZNF516, ZNF516-DT, ZNF517, ZNF518A, ZNF518B, ZNF519, ZNF521, ZNF524, ZNF526, ZNF527, ZNF529, ZNF529-AS1, ZNF530, ZNF532, ZNF540, ZNF541, ZNF542P, ZNF543, ZNF544, ZNF546, ZNF547, ZNF548, ZNF551,
ZNF552, ZNF554, ZNF555, ZNF556, ZNF557, ZNF558, ZNF559, ZNF559-ZNF177, ZNF561, ZNF561-AS1, ZNF562, ZNF563, ZNF564, ZNF565, ZNF566, ZNF566-AS1, ZNF567, ZNF568, ZNF569, ZNF56P, ZNF57, ZNF570, ZNF571, ZNF571-AS1, ZNF572,
ZNF573, ZNF574, ZNF575, ZNF576, ZNF577, ZNF579, ZNF580, ZNF581, ZNF582, ZNF582-DT, ZNF583, ZNF584, ZNF585B, ZNF587, ZNF587B, ZNF589, ZNF592, ZNF593, ZNF594, ZNF594-DT, ZNF598, ZNF599, ZNF605, ZNF606, ZNF606-AS1,
ZNF607, ZNF608, ZNF609, ZNF610, ZNF611, ZNF613, ZNF614, ZNF615, ZNF616, ZNF619, ZNF620, ZNF621, ZNF622, ZNF623, ZNF624, ZNF625, ZNF627, ZNF628, ZNF629, ZNF638, ZNF639, ZNF641, ZNF644, ZNF646, ZNF649-AS1,
ZNF652, ZNF652-AS1, ZNF653, ZNF654, ZNF655, ZNF664, ZNF668, ZNF669, ZNF670, ZNF670-ZNF695, ZNF671, ZNF672, ZNF674, ZNF674-AS1, ZNF677, ZNF680, ZNF682, ZNF683, ZNF684, ZNF687, ZNF687-AS1, ZNF688, ZNF689, ZNF69, ZNF691,
ZNF691-DT, ZNF692, ZNF692-DT, ZNF695, ZNF696, ZNF697, ZNF699, ZNF7, ZNF70, ZNF700, ZNF701, ZNF703, ZNF704, ZNF706, ZNF708, ZNF709, ZNF71, ZNF710, ZNF711, ZNF713, ZNF714, ZNF717, ZNF721, ZNF724, ZNF736,
ZNF737, ZNF74, ZNF740, ZNF747, ZNF747-DT, ZNF749, ZNF75A, ZNF75D, ZNF76, ZNF761, ZNF763, ZNF764, ZNF765, ZNF766, ZNF767P, ZNF768, ZNF77, ZNF770, ZNF771, ZNF773, ZNF774, ZNF775, ZNF775-AS1, ZNF776, ZNF777,
ZNF778, ZNF778-DT, ZNF780A, ZNF782, ZNF783, ZNF784, ZNF785, ZNF786, ZNF787, ZNF789, ZNF79, ZNF790, ZNF791, ZNF792, ZNF799, ZNF8, ZNF8-DT, ZNF8-ERVK3-1, ZNF800, ZNF804B, ZNF805, ZNF81, ZNF816, ZNF816-ZNF321P, ZNF821,
ZNF823, ZNF827, ZNF829, ZNF830, ZNF833P, ZNF836, ZNF839, ZNF84, ZNF84-DT, ZNF843, ZNF844, ZNF845, ZNF850, ZNF850-DT, ZNF852, ZNF860, ZNF862, ZNF865, ZNF875, ZNF876P, ZNF878, ZNF879, ZNF888, ZNF891, ZNF892,
ZNF90, ZNF91, ZNF92, ZNF93, ZNFX1, ZNHIT1, ZNHIT2, ZNHIT3, ZNHIT6, ZNRD2, ZNRF1, ZNRF2, ZNRF3, ZNRF3-AS1, ZP3, ZPBP, ZPLD2P, ZPR1, ZRANB2, ZRANB2-DT, ZRANB3, ZRSR2, ZSCAN10, ZSCAN12, ZSCAN16,
ZSCAN16-AS1, ZSCAN2, ZSCAN20, ZSCAN22, ZSCAN23, ZSCAN25, ZSCAN29, ZSCAN30, ZSCAN31, ZSCAN32, ZSCAN5A, ZSCAN5A-AS1, ZSCAN9, ZSWIM1, ZSWIM2, ZSWIM3, ZSWIM4, ZSWIM5, ZSWIM6, ZSWIM7, ZSWIM8, ZSWIM9, ZWILCH, ZWINT, ZXDC,
ZYG11A, ZYG11B, ZYX, ZZEF1, ZZZ3
